regulation of hormone levels
Bos taurus, Gene Ontology annotations

Any process that modulates the levels of hormone within an organism or a tissue. A hormone is any substance formed in very small amounts in one specialized organ or group of cells and carried (sometimes in the bloodstream) to another organ or group of cells in the same organism, upon which it has a specific regulatory action.

Identifier: GO:0010817
Parent terms: is a regulation of biological quality
Child terms with annotated genes: regulation of angiotensin levels in blood (9); hormone transport (39); regulation of hormone metabolic process (16); hormone metabolic process (117); regulation of hormone secretion (98)
Aspect: biological process
Evidence codes: IEA electronic annotation

Genes annotated directly: involved in, IEA (4):
RAB11FIP1, RAB11FIP5, RAPGEF4, RDH10

Further genes annotated to more specific terms (254):
SLC26A7 CPA4 PCSK1 ADAM10 AKR1C4 SLCO4A1 LOC132342107 WNK4 CPQ KCNQ1 ALDH1A1 AKR1D1 EXOC3L1 GHR A0A3Q1NIN1 SRRM3 BMP5 F1MU47 GIP CHGA RDH5 PTPRN IL6 PLA2G3 IRS2
BLK CHD7 ALDH1A3 SERPINA7 ABCC8 PCSK2 TG NPVF PCSK1N NIBAN2 GHRL KCNMA1 CSN1S1 BAIAP3 HNF1B PRMT3 SPSB1 REN ALOX5 DHRS4 CEL ANXA1 PICK1 RAB11B NNAT
BMP6 ADH1C PCSK4 GPER1 DIO1 CYP1B1 FKBP1B DGAT1 ADCYAP1 HSD17B12 PNLIP SRD5A1 GCK GALR1 ABCA12 PCSK6 SLC25A22 ADRA2A LOC787628 SDR9C7 GH1 SELENOT MAFA RAC1 HTR1A
SCT SCG5 ZC3H11A NR1D1 IYD IDE SULT1B1 VIP DGKQ CYP11B1 GPLD1 IL1B CRHR1 GCG SLC5A5 RBP1 RDH14 CACNA2D1 HNF1A LEP CACNG4 CRY1 EFNA5 PARK7 SNAPIN
YIPF5 NMB A0A3Q1MJG2 SYT7 TUBB1 CRY2 DIO3 IFNG ACE3 HSD17B3 EGR1 FDX1 CYP26B1 CYP19A1 EDN1 MLXIPL CYP2W1 ALDH8A1 SPP1 CHST8 CYP11A1 ENPEP CORIN NR1H4 CYP46A1
INHBA KCNK9 GDF9 PRKACA RAB1A FOXO1 CDK16 CYP17A1 SDR16C5 G6PC2 TFR2 VAMP8 20ALPHA-HSD NLGN2 SULT1E1 HSD17B7 GHRH HNF4A UQCC2 PNPLA2 CRH INS HSD17B10 STAT5B MCU
SNX19 GJA1 DHRS11 SLC16A10 HSD17B4 HSD3B1 SLCO1C1 ACE DUOX2 ACE2 HSD17B8 MTERF4 ANPEP DHRS9 CRYM ECE2 SLC16A2 ADCY5 SSTR5 FSHR HSD17B1 INHBB HSD17B6 STC2 WNT4
HIF1A UCN3 IRS1 SLC17A4 C1QTNF3 FAM3B BRSK2 TNFSF11 DIO2 FGG CYP26C1 AKR1B1 RETSAT NKX3-1 CCL5 SIRT4 NEUROD1 GATA3 TRPM5 CYP1A2 AANAT DHRS3 CLCN2 DGAT2 CYP26A1
CTSK GNAQ ALDH1A2 PDX1 RDH11 LRAT STAR RDH13 MME P4HB SLC9B2 CLOCK GRP RPE65 FSHB ADH7 PIM3 PPP3CB ASMT SRD5A2 PNPLA4 RDH8 AWAT2 EDNRB MED1
INHA SLC22A9 CTSV A0AAA9SBU1 LOC100126230 PRCP PREP PRL LOC506594 DRD2 CELA2 FURIN DUOX1 LIPE RAB11FIP2 DKK3 A0AAA9SJ06 CYP1A1 CPLX3 SULT1A1 ECE1 SLC30A8 ADCY8 RFX6 KCNB1
DHRS7 RDH16 RDH12 MTNR1B
